Gene set: GOCC_NUCLEAR_PORE_CENTRAL_TRANSPORT_CHANNEL
Species: Mus musculus
Database: MSigDB 2026.2.Mm, GO cellular component
Description: nuclear pore central transport channel
Exact source: GO:0044613

Members (7):
- Nup35 (nucleoporin 35)
- Nup54 (nucleoporin 54)
- Nup62 (nucleoporin 62)
- Nup62cl (nucleoporin 62 C-terminal like)
- Nutf2 (nuclear transport factor 2)
- Nxt1 (NTF2-related export protein 1)
- Nxt2 (nuclear transport factor 2-like export factor 2)
